Disease: PFAPA syndrome
Species: Homo sapiens
Database: Alliance of Genome Resources disease annotations
Description: An autoimmune disease that is characterized by recurrent febrile episodes associated with aphthous stomatitis, pharyngitis and cervical adenitis.
Identifier: DOID:0081451
Synonyms: Marshall syndrome with periodic fever; periodic fever and aphthous stomatitis with pharyngitis and cervical adenitis; Periodic fever and aphthous stomatitis with pharyngitis and cervical adenitis syndrome; Periodic fever and aphthous stomatitis with pharyngitis and cervical lymphadenitis syndrome; periodic fever, aphthous stomatitis, pharyngitis and adenitis; periodic fever-aphtous stomatitis-pharyngitis-adenopathy syndrome
Parent terms: is a autoimmune disease; is a Fever; is a Hereditary Autoinflammatory Diseases
Evidence codes: IAGP association of genotype and phenotype

Associated genes (1):
- NOD2 (nucleotide binding oligomerization domain containing 2): implicated, IAGP PMID:21914217
